TRICLABENDAZOLE
Homo sapiens, DGIdb

Targets (6):
- GLP1R (glucagon like peptide 1 receptor): DTC
- GMNN (geminin DNA replication inhibitor): DTC
- HSP90AA1 (heat shock protein 90 alpha family class A member 1): DTC
- IDH1 (isocitrate dehydrogenase (NADP(+)) 1): DTC
- MAPT (microtubule associated protein tau): DTC
- NPSR1 (neuropeptide S receptor 1): DTC
